Pathway: G2/M checkpoint pathway
Species: Rattus norvegicus
Database: Rat Genome Database Pathway Ontology annotations
Description: Those pathways that assure the genome is replicated only once per cell cycle. The checkpoints control for damaged and un-replicated DNA.
Identifier: PW:0000096
Parent terms: is a cell cycle checkpoint pathway
Child terms with annotated genes: G2/M DNA damage checkpoint pathway (4); G2/M DNA replication checkpoint pathway (2)
Evidence codes: IEA electronic annotation

Genes annotated directly (2):
- Ccnb1 (cyclin B1): IEA
- Cdk1 (cyclin-dependent kinase 1): IEA

Further genes annotated to more specific terms (2):
Chek1, Trex1
